cell lysis during mating
Schizosaccharomyces pombe, PomBase single-locus phenotype annotations

An inviable phenotype observed during mating in which a cell lyses, i.e. the plasma membrane ruptures and cytoplasm is lost, during the process of cell fusion that occurs during mating. Note that in fission yeast cell lysis, the integrity of the cell wall is also compromised.

Identifier: FYPO:0008002
Parent terms: is a cell lysis

Genes whose perturbation gives this phenotype (1):
- fus1 (formin Fus1): fus1(Nt)-cdc12(2FH1)-fus1(FH2,R1054E)-fus1(Ct) (fusion_or_chimera, Not assayed or wild type, microscopy) PMID:35673994; fus1N-for3C (fusion_or_chimera, Not assayed or wild type, microscopy) PMID:35673994; fus1delta(492-749) (partial_amino_acid_deletion, Not assayed or wild type, microscopy) PMID:36202103; 4 more
